Mammary Glands Human
Homo sapiens, miEAA, miRWalk Organs mature

microRNAs (2):
hsa-miR-1258, hsa-miR-155-5p
